Gene set: GOBP_MONOCARBOXYLIC_ACID_METABOLIC_PROCESS
Species: Mus musculus
Database: MSigDB 2026.2.Mm, GO biological process
Description: monocarboxylic acid metabolic process
Exact source: GO:0032787

Members (694):
Aasdh, Abcb11, Abcc2, Abcc4, Abcc9, Abcd1, Abcd2, Abcd3, Abcd4, Abcg2, Abhd2, Abhd3, Acaa1a, Acaa1b, Acaa2, Acaca, Acacb, Acad10, Acad11, Acad12, Acad9, Acadl, Acadm, Acads, Acadsb,
Acadvl, Acat1, Acat2, Acbd5, Acbd7, Acly, Acnat1, Acnat2, Acot1, Acot11, Acot12, Acot2, Acot3, Acot4, Acot5, Acot6, Acot7, Acot8, Acot9, Acox1, Acox2, Acox3, Acoxl, Acsbg1, Acsbg2,
Acsbg3, Acsf2, Acsf3, Acsl1, Acsl3, Acsl4, Acsl5, Acsl6, Acsm1, Acsm2, Acsm3, Acsm4, Acsm5, Acss1, Acss2, Actn3, Adh1, Adh4, Adh5, Adh6a, Adh6b, Adh7, Adipoq, Adipor1, Adipor2,
Adpgk, Adtrp, Agt, Agxt, Agxt2, Ahr, Aig1, Akr1a1, Akr1b1, Akr1b7, Akr1c12, Akr1c13, Akr1c14, Akr1c18, Akr1c19, Akr1c20, Akr1c21, Akr1c6, Akr1cl, Akr1d1, Akt1, Akt2, Aldh1a1, Aldh1a2, Aldh1a3,
Aldh1a7, Aldh1l2, Aldh8a1, Aldoa, Aldoart2, Aldob, Aldoc, Alkbh7, Alox12, Alox12b, Alox12e, Alox15, Alox5, Alox5ap, Alox8, Aloxe3, Amacr, Angptl3, Angptl4, Ankrd23, Ankrd26, Anxa1, Aoah, Aox1, Apoa4,
Apoa5, Apoc1, Apoc2, Apoc3, Apoe, App, Appl2, Arl2, Armc5, Arnt, Arv1, Asah1, Asah2, Aspa, Atp6v1b1, Atp8b1, Auh, Avp, Avpr1a, Baat, Bckdk, Bcl2l13, Bco2, Bdh2, Blvra,
Bpgm, Brca1, Btd, C1qtnf2, C1qtnf9, Cav1, Cbfa2t3, Cbr4, Ccdc3, Ccdc92, Ccdc93, Cd36, Cd74, Ceacam1, Ceacam2, Ces1a, Ces1b, Ces1c, Ces1d, Ces1e, Ces1f, Ces1g, Ces1h, Ces2a, Ces2b,
Ces2c, Ces2e, Ces2f, Ces2g, Ces2h, Cnr1, Col6a1, Comt, Cop1, Cp, Cpt1a, Cpt1b, Cpt1c, Cpt2, Crabp2, Crat, Crot, Cryl1, Cthrc1, Cyb5a, Cygb, Cyp1a1, Cyp1a2, Cyp1b1, Cyp26a1,
Cyp26b1, Cyp26c1, Cyp27a1, Cyp2a12, Cyp2a4, Cyp2a5, Cyp2b10, Cyp2b19, Cyp2b23, Cyp2b9, Cyp2c23, Cyp2c29, Cyp2c37, Cyp2c38, Cyp2c39, Cyp2c40, Cyp2c50, Cyp2c54, Cyp2c55, Cyp2c65, Cyp2c66, Cyp2c67, Cyp2c68, Cyp2c69, Cyp2c70,
Cyp2d10, Cyp2d11, Cyp2d22, Cyp2d26, Cyp2d34, Cyp2d9, Cyp2e1, Cyp2f2, Cyp2j11, Cyp2j12, Cyp2j13, Cyp2j5, Cyp2j6, Cyp2j7, Cyp2j8, Cyp2j9, Cyp2s1, Cyp2t4, Cyp2u1, Cyp2w1, Cyp39a1, Cyp3a11, Cyp3a16, Cyp3a41a, Cyp3a44,
Cyp4a10, Cyp4a12a, Cyp4a12b, Cyp4a14, Cyp4a29, Cyp4a30b, Cyp4a31, Cyp4a32, Cyp4b1, Cyp4f14, Cyp4f15, Cyp4f18, Cyp4f40, Cyp4v3, Cyp7a1, Cyp7b1, Cyp8b1, D2hgdh, Dagla, Daglb, Dbi, Dbil5, Dcaf5, Dcxr, Ddit4,
Decr1, Decr2, Dgat1, Dgat2, Dhrs3, Dhrs9, Dlat, Dld, Ech1, Echdc1, Echdc2, Echdc3, Echs1, Eci1, Eci2, Eci3, Edn1, Edn2, Ehhadh, Eif2ak3, Eif6, Elovl1, Elovl2, Elovl3, Elovl4,
Elovl5, Elovl6, Elovl7, Eno1, Eno2, Eno3, Eno4, Enpp1, Ep300, Ephx1, Ephx2, Erfe, Erlin1, Erlin2, Errfi1, Esrrb, Etfa, Etfb, Etfbkmt, Etfdh, Fa2h, Faah, Fabp1, Fabp2, Fabp3,
Fabp4, Fabp5, Fabp6, Fads1, Fads2, Fads2b, Fads3, Fads6, Fah, Fasn, Fbp1, Fgf15, Fgfr4, Filip1l, Fkrp, Flcn, Fmo1, Fmo2, Fmo4, Foxk1, Foxk2, Gale, Galk1, Galt, Gamt,
Gapdh, Gapdhrt, Gapdhrt2, Gapdhs, Gatm, Gba2, Gcdh, Gck, Gdf15, Ggt5, Ghsr, Gip, Git1, Gk, Glyat, Gpam, Gpat4, Gpd1, Gpi1, Gpihbp1, Gpr87, Gpx1, Gpx4, Grhpr, Gsta1,
Gstm1, Gstm2, Gstm4, Gstm7, Gstp1, Gstp2, Gstp3, Hacd1, Hacd2, Hacd3, Hacd4, Hacl1, Hadh, Hadha, Hadhb, Hao1, Hao2, Hdac4, Hif1a, Hk1, Hk2, Hk3, Hkdc1, Hlcs, Hnf1a,
Hnf4a, Hoga1, Hpgd, Hpgds, Hsd17b10, Hsd17b12, Hsd17b4, Hsd17b8, Hspa12a, Htr2a, Htt, Ido1, Ier3, Ifng, Igf1, Il1b, Il3, Ilvbl, Ins1, Ins2, Insig1, Insig2, Insr, Irs1, Irs2,
Ivd, Jmjd8, Kat2b, Khk, Kif12, Klhl25, Kmo, Kyat1, Kyat3, Lcn5, Ldha, Ldhal6b, Ldhb, Ldhc, Ldhd, Lep, Lias, Lipa, Lipc, Lipe, Lipg, Lipt2, Lonp2, Lpgat1, Lpin1,
Lpin2, Lpin3, Lpl, Ltc4s, Malrd1, Mapk14, Mapk9, Mcat, Mcrip2, Me3, Mecr, Mfsd2a, Mfsd8, Mgat4a, Mgll, Mgst3, Mid1ip1, Mif, Mir199a-2, Mir1a-1, Mir1a-2, Mir214, Mlst8, Mlxipl, Mlycd,
Mpc1, Mpc2, Mpi, Mrs2, Mtch2, Mthfd1l, Mthfd2, Mtln, Mtor, Mttp, Myc, Myo5a, Myog, Naaa, Nat8l, Ncor1, Ndufab1, Ndufs6, Nfe2l1, Nme1, Nme2, Npc1, Nr1d1, Nr1h2, Nr1h3,
Nr1h4, Nr5a2, Nucb2, Nupr1, Obp2a, Ogt, Olah, Oxsm, P2rx7, Pam, Pank2, Park7, Pccb, Pck2, Pdha1, Pdha2, Pdhb, Pdhx, Pdk1, Pdk2, Pdk3, Pdk4, Pdp1, Pdpn, Pdpr,
Pdzd11, Pecr, Peds1, Per2, Pex13, Pex2, Pex5, Pex7, Pfkfb1, Pfkfb2, Pfkfb3, Pfkfb4, Pfkl, Pfkm, Pfkp, Pgam1, Pgam2, Pgd, Pgk1, Pgk2, Phyh, Pibf1, Pklr, Pkm, Pla2g10,
Pla2g1b, Pla2g2f, Pla2g3, Pla2g4a, Pla2g4d, Pla2g4f, Plaa, Plin3, Plin5, Plp1, Pm20d1, Pnlip, Pnliprp1, Pnliprp2, Pnpla3, Pnpla8, Pon3, Por, Ppara, Ppard, Pparg, Ppargc1a, Ppp2ca, Prkaa1, Prkaa2,
Prkaca, Prkag1, Prkag2, Prkag3, Prkar2b, Prmt3, Prox1, Prxl2b, Prxl2c, Psen1, Ptgds, Ptges, Ptges2, Ptges3, Ptges3l, Ptgis, Ptgr1, Ptgr2, Ptgs1, Ptgs2, Qki, Ran, Rasl2-9, Rbp1, Rdh1,
Rdh10, Rdh16, Rdh16f2, Rdh19, Rdh9, Rgn, Rptor, Scap, Scd1, Scd2, Scd3, Scd4, Sco1, Scp2, Sds, Sesn2, Sgpl1, Shmt2, Sigmar1, Sirt1, Sirt2, Sirt4, Sirt6, Slc16a1, Slc16a3,
Slc22a13, Slc25a12, Slc25a17, Slc27a1, Slc27a2, Slc27a3, Slc27a4, Slc27a5, Slc27a6, Slc2a6, Slc37a4, Slc45a3, Slc4a1, Slc4a4, Slc5a6, Slco1a1, Slco1a6, Snca, Sord, Sox9, Sphk1, Src, Srebf1, Srr, Star,
Stard4, Stat3, Sult2a1, Sult2a2, Sult2a3, Sult2a4, Sult2a5, Sult2a6, Sult2a7, Sult2a8, Tbxas1, Tecr, Tecrl, Them4, Tigar, Tkfc, Tmem135, Tnfrsf1a, Tnxb, Tpi1, Tpk1, Trex1, Trib3, Trim63, Trp53,
Twist1, Tysnd1, Ubr4, Uchl1, Ucp2, Ucp3, Ugt1a6a, Ugt2a1, Ugt2a2, Ugt2a3, Vdac1, Vnn1, Vnn3, Wdtc1, Xpo4, Xylb, Yap1, Zbtb20, Zbtb7a
